GO term: secretory granule organization
Species: Saccharomyces cerevisiae S288C
Database: Gene Ontology annotations
Description: A process that is carried out at the cellular level which results in the assembly, arrangement of constituent parts, or disassembly of a secretory granule. A secretory granule is a small subcellular vesicle, surrounded by a membrane, that is formed from the Golgi apparatus and contains a highly concentrated protein destined for secretion.
Identifier: GO:0033363
Synonyms: secretory granule organisation
Parent terms: is a vesicle organization; part of endomembrane system organization
Aspect: biological process
Evidence codes: IMP mutant phenotype

Genes annotated directly (1):
- GEA2 (Arf family guanine nucleotide exchange factor GEA2): involved in, IMP PMID:14734650
